Compound: CENEGERMIN-BKBJ
Species: Homo sapiens
Database: DGIdb

Targets (4):
- NTRK2 (neurotrophic receptor tyrosine kinase 2): agonist; ChEMBL
- NGFR (nerve growth factor receptor): TTD
- NTRK3 (neurotrophic receptor tyrosine kinase 3): agonist; ChEMBL
- NTRK1 (neurotrophic receptor tyrosine kinase 1): agonist; ChEMBL
